Organism: Homo sapiens
Source: Harmonizome dataset HMDB Metabolites of Enzymes
Set type: metabolite
Association: protein-metabolite associations by manual literature curation
Measurement: association by literature curation

Genes (8):
ACP6 AGK ENPP6 LIPE MGLL MOGAT1 MOGAT2 MOGAT3

Gene list: MG(24:1(15Z)/0:0/0:0)
Link: http://www.hmdb.ca/metabolites/HMDB11589
